Organism: Homo sapiens
Source: miEAA, miRWalk GO mature

microRNAs (6):
hsa-miR-132-3p hsa-miR-7-5p hsa-miR-98-5p hsa-miR-335-5p hsa-miR-10a-5p hsa-miR-615-3p

microRNA set: GO0015464 acetylcholine receptor activity
